Disease: foveal hypoplasia 1
Species: Danio rerio
Database: Alliance of Genome Resources disease annotations
Description: A retinal disease characterized by foveal hypoplasia with decreased visual acuity, nystagmus and lack of aniridia that has material basis in heterozygous mutation in the PAX6 gene on chromosome 11p13.
Identifier: DOID:0070530
Synonyms: FOVEAL HYPOPLASIA 1 WITH OR WITHOUT ANTERIOR SEGMENT ANOMALIES; foveal hypoplasia 1 with or without anterior segment anomalies and/or cataract; Foveal Hypoplasia and Presenile Cataract Syndrome; Foveal hypoplasia, congenital nystagmus, corneal pannus, and presenile cataracts; foveal hypoplasia, presenile cataract; foveal hypoplasia with or without anterior segment anomalies
Parent terms: is a autosomal dominant disease; is a syndrome; is a corneal dystrophy; is a retinal disease; is a cataract; is a Foveal Hypoplasia
Evidence codes: IEA electronic annotation

Associated genes (2):
- pax6a (paired box 6a): implicated via orthology, IEA based on PAX6 (Hsa)
- pax6b (paired box 6b): implicated via orthology, IEA based on PAX6 (Hsa)
